# 2,3,4,5-tetrahydropyridine-2,6-dicarboxylate N-succinyltransferase activity

Organism: Pseudomonas aeruginosa PAO1
Source: Gene Ontology annotations
Aspect: molecular function
Evidence codes: IEA electronic annotation

Catalysis of the reaction: (S)-2,3,4,5-tetrahydrodipicolinate + H2O + succinyl-CoA = L-2-succinylamino-6-oxopimelate + CoA.

Genes annotated directly (1):
- dapD (2,3,4,5-tetrahydropyridine-2,6-dicarboxylate N-succinyltransferase): enables, IEA

Identifier: GO:0008666
Synonyms: THDP N-succinyltransferase activity
Parent terms: is a N-succinyltransferase activity
